Disease: autosomal recessive brain small vessel disease 2B
Species: Danio rerio
Database: Alliance of Genome Resources disease annotations
Description: A brain small vessel disease characterized by the onset of neurologic abnormalities in infancy or the first years of life, including global developmental delay, impaired intellectual development with poor or absent speech, seizures, and spastic quadriplegia that has material basis in homozygous or compound heterozygous mutation in the COL4A2 gene on chromosome 13q34.
Identifier: DOID:0061233
Synonyms: BSVD2B
Parent terms: is a autosomal recessive disease; is a brain small vessel disease
Evidence codes: IEA electronic annotation

Associated genes (1):
- col4a2 (collagen, type IV, alpha 2): implicated via orthology, IEA based on COL4A2 (Hsa)
